# HSFY1 (heat shock transcription factor Y-linked 1)

Organism: Homo sapiens
Source: ChEA3 tissue library, colon
Content: genes co-expressed with the factor in samples of this tissue

Co-expressed genes (300):
GRIK1, RP11-82O19.2, CTD-2384B9.1, CTB-31N19.4, NLRP13, CTD-2206N4.4, PRAMEF17, EIF4A1P8, OR3A1, OR4D1, RPL29P32, OR9L1P, TRIM49B, PRAMEF11, ATG3P1, OR6C71P, C11orf16, RP1-69B13.2, ACER1, RP5-930J4.5, CIART, OR5AL2P, XXBAC-BPGBPG24O18.1, TMCO2, RP11-466J24.1,
PRAMEF32P, C18orf63, FAM197Y9, AC010141.8, MYH8, BLACE, PTCHD3, RP11-767C4.1, ANAPC10P1, OOSP2, RP11-766F14.2, TNN, KYNUP1, BPIFB5P, ACE3P, CTD-2165H16.3, CPN2, TMPRSS12, PPP3R2, ERVV-1, OR5AC4P, RP11-24M17.5, KB-1582A10.2, MTND5P34, FAM47A,
RP11-576N17.4, RP11-644F5.17, MAP3K19, PRMT5P1, UBDP1, RP11-368N21.1, VN1R32P, HAUS8P1, POM121L4P, HSPE1P25, MTCYBP20, GOLGA6L4, TRIM64EP, OR1P1, COX6B1P6, OR8S1, UBTFL1, RP11-56H16.1, AC093166.2, OR52R1, AF228730.13, POM121L3P, TMEM225, ZP4, CENPIP1,
U66059.29, MEIG1, RP11-407P18.1, MTND5P20, RP4-775D17.1, CYB5AP4, AC007679.4, RP3-405J10.2, RP3-389A20.5, RP11-647O20.1, HMGB3P3, SLC9C2, SLC47A2, SLC9B1P3, RP4-604G5.3, ANKRD30A, MGAT2P2, CTB-23I7.3, SLC35G3, FAR2P1, SPTA1, RP11-44F14.1, DUXAP5, RP11-429P3.2, CCNQP1,
RP11-456J20.1, CTD-2651B20.5, CTC-441N14.4, MTCYBP32, CEACAMP10, CTCFL, PRDM14, RP11-708J19.3, ANKUB1, KLF17, SSR1P2, VN1R84P, CTC-429C10.7, OR5BH1P, SV2C, MTND4P5, ATF1P1, MLNR, DUX4L37, RBM22P13, OR10AA1P, PANX3, RP11-812D23.1, RP11-432B6.1, Z84721.4,
AC006466.5, PGBD4P2, PRAMEF1, OR2H4P, OR52H1, XXYAC-YM21GA2.1, MTCYBP14, RPL7P34, CTD-2275D10.2, ATP5MGP6, OR10V3P, HSFY4P, RPSAP27, FAM197Y2, AC115283.1, LL22NC03-88E1.17, OR7G1, RBMXP2, PRKACG, RP11-697E23.1, ENPP7P12, SPRR4, DEFA7P, RP4-614C10.1, SLC24A2,
IZUMO1, RP11-501M7.1, PRY2, TCP10L2, OR10A6, MDH1B, MTND4P28, RP11-1217F2.22, CTD-2210A23.1, OR10H3, ART2BP, MOK, CTBP2P2, RP5-1136G13.1, PDCL2, RPL6P9, DEFB107B, RP11-726G23.12, RP11-829H16.5, YTHDF2P1, CCDC54, OFD1P7Y, RP11-43P8.2, CHODL, RP11-14I2.2,
RPS2P45, RP11-614F17.1, OR5AK3P, NPM1P52, AP000350.7, EPPIN, WARS2P1, RP11-666F17.2, PRAMEF29P, ATP5F1AP10, OFD1P4Y, RP11-460B17.1, OR5BB1P, CTC-499B15.1, RPL17P45, RP11-944L7.6, MTCYBP31, ZNF705G, MDGA2, APOOP1, KRTAP19-1, RP11-204E4.4, MRPL51P2, SIAH3, AP000435.3,
DAZ1, GPATCH11P1, OR7G2, ZNF519P1, RNF19BPY, RP11-536C10.26, MTCO2P21, RPL17P46, ZYG11A, OR4A40P, RP11-111F5.1, RP11-474C8.3, INSRR, AC016907.2, OR52S1P, OR5M2P, RP11-642E20.3, MLECP1, RP1-91J24.1, RP11-118N24.2, RP11-257I8.1, ZNF736P11Y, CNBD1, RPL21P126, AC006499.6,
GTF3AP5, ARL5AP3, PSAT1P2, RP11-18B16.1, ACNATP, PA2G4P2, AC060834.2, RP11-325K19.2, HMGB3P2, RPS2P41, TRMT112P7, MGAT4EP, CRYGA, AP000403.3, SLC5A4P1, APOBEC2, BNIP3P41, SEC14L3, RAET1M, RP1-288M22.1, ZNF585A, TMEM213, OR5BR1P, TGM5, HTR1E,
RP5-1119A7.11, TRIM45, TPRX1P1, RP4-562J12.1, DEFB108B, RP11-560O20.1, RP11-155G15.3, DEFB132, MED6P1, HMGB3P27, RP11-49K24.5, GPR12, DDX43P2, RPS4XP5, POTEC, ADAMTS16, OR5E1P, AKR1B15, SPATA45, ZNF365, SZT2, OR8D1, OR52Q1P, RP11-268I9.1, ARL6IP1P1,
DEFB127, RP5-879K22.1, OR4D5, PRDM9, OR6K4P, RP11-119H12.3, ZSWIM5P2, RP11-525E9.1, RGS22, UNC45B, RAD23BP3, TMEM78, RP11-453D21.1, FBXO40, IQCF3, AP002962.1, PKD1L1, ANKRD20A8P, RP11-805L22.2, RD3L, RP11-184B22.2, ZNF233, TMCO5B, OFD1P9Y, RP11-292K15.2
